Organism: Homo sapiens
Source: miEAA, NPInter mature

microRNAs (18):
- hsa-miR-1306-3p
- hsa-miR-132-3p
- hsa-miR-183-3p
- hsa-miR-186-3p
- hsa-miR-190a-5p
- hsa-miR-190b-5p
- hsa-miR-199a-5p
- hsa-miR-199b-5p
- hsa-miR-212-5p
- hsa-miR-214-5p
- hsa-miR-340-5p
- hsa-miR-365a-3p
- hsa-miR-365b-3p
- hsa-miR-4644
- hsa-miR-495-3p
- hsa-miR-5688
- hsa-miR-582-3p
- hsa-miR-655-3p

microRNA set: TMEM245
